Organism: Homo sapiens
Source: Enrichr library Azimuth 2023
Set type: marker genes of a cell type
Resource: https://azimuth.hubmapconsortium.org/

Genes (9):
CACNA2D1, GABRQ, LAYN, PTPRC, RALYL, SEMA6A, SLA, SST, TRHDE

Gene set: Motor Cortex-cross-species cluster-Sst+ GABAergic Neuron 7
